GO term: heme A synthase activity
Species: Gallus gallus
Database: Gene Ontology annotations
Description: Catalysis of the reaction: Fe(II)-heme o + 2 acceptor + H2O = Fe(II)-heme a + 2 acceptor-H2. The conversion of heme o to heme a occcurs by two successive hydroxylations of the methyl group at C8 using water as the oxygen source. The first hydroxylation forms heme i, the second hydroxylation results in an unstable dihydroxymethyl group, which spontaneously dehydrates, resulting in the formyl group of heme A.
Identifier: GO:0120547
Parent terms: is a oxidoreductase activity, acting on CH or CH2 groups
Aspect: molecular function
Evidence codes: IBA biological aspect of ancestor; IEA electronic annotation

Genes annotated directly (1):
- COX15 (COX15, cytochrome c oxidase assembly homolog): enables, IEA; IBA
